Organism: Mus musculus
Source: Enrichr library MGI Mammalian Phenotype Level 4 2024
Set type: genes associated with a phenotype
Resource: http://www.informatics.jax.org/

Genes (49):
Myl2, Plat, Cav3, Cmya5, Des, Irx4, Nkx2-5, Mybpc3, Hbegf, Gipc1, Emd, Egfr, Ergic3, Cryab, Ptpn11, Dsg2, Cav1, Mb, Slc4a1, Ttn, Adm, Cox7a1, Cert1, Atp2a2, Lmna,
Ndufs6, Thbs4, Mef2c, Lama4, Dnm1l, Hprt1, Cdc42, Ryr2, Nol3, Myh6, Fam120b, Fkbp1a, Vav3, Csrp3, Pnpla2, Hspb8, Idua, Fhod3, Ace2, Timp3, Thra, Plce1, Map3k1, Ppp1r13l

Gene set: Decreased Heart Ventricle Muscle Contractility MP:0005598
